Organism: Homo sapiens
Source: miEAA, NPInter mature

microRNAs (7):
hsa-miR-1306-3p, hsa-miR-205-5p, hsa-miR-329-3p, hsa-miR-342-3p, hsa-miR-362-5p, hsa-miR-377-3p, hsa-miR-532-3p

microRNA set: NONHSAG048036
